# NKX3-2

Organism: Mus musculus
Source: Enrichr library JASPAR PWM Mouse 2025
Set type: genes with a predicted binding motif of a transcription factor near the promoter
Resource: https://jaspar.elixir.no/

Genes (1986):
Clcn4, Gpr108, Zbtb11, Sh2b1, Aak1, Dph6, Clrn1, Add3, Hc, Mrps35, Ddx18, Pln, Garin3, Alyref, OR8G3, Il12b, Herc6, VN1R5, Trappc12, Snrnp48, Fam53c, Svopl, Tnk1, Gimap6, Klk4,
Magix, Glod5, Mmab, Pex7, Dmtf1, GYPE, Tlr7, Rad54l2, Tmem167, Mrps33, Pcdha9, Hdac8, Cxcl10, Usp35, Lhfpl6, Pdhx, OR9G9, Pfkm, Or10w1, Nrn1, GTF2IRD2B, Mmut, Or51i2, Exoc3, Prss37,
Fxyd3, Scly, Mrps18c, Mmaa, Dkk4, Slc7a3, Rnf138, Flacc1, Afm, Traf6, Polr2g, Bud13, Tm4sf20, Spop, C3, Zfp622, FPGT-TNNI3K, OR2J2, Or10q1, Mybbp1a, Atm, Or2ag2, Tldc2, Senp2, Gabrr2,
Med12, Shoc1, Sp5, Tmem255b, Tmem134, KRTAP10-11, PRR23B, Ccdc198, REG1B, Cavin2, Cpne2, Kcnj1, Cox17, Col4a5, Ubap1l, Prpf4b, Copa, Ptger3, Amigo2, Tmprss7, Tmed5, Ovch2, Gfra3, M1ap, Cstb,
Slc9a2, S100a8, Muc20, SERPINB1, Kctd21, Sco2, Mrpl46, Bmp5, DEFB118, OR4C45, Map6, Dr1, Spacdr, Gpx2, Uso1, Snw1, Adora1, Ldhb, Klrc1, Acsm1, Rcc1, Sf3a3, Plek2, Or1n1, Ms4a2,
Clhc1, Kcnab1, Pcyt1b, Dars2, Tpsb2, Lrrtm4, CYP3A5, Pxt1, Tcp11l2, ZNF395, Tmem45a, Snx13, Tmem273, Uqcrh, Tmem106a, Asxl2, Zfp672, Qtrt2, Mtpap, Ccnc, Hes6, Slc15a5, Zfp217, Kars1, Nhlh2,
Tnrc6a, Ift74, Mgp, Mims2, Nprl3, Knstrn, Cylc1, Sftpb, SLC60A2, Cfap61, Cetn1, Clec12b, Stx17, Ly6g6f, Elof1, Map3k2, Bbs9, Ubfd1, Araf, Cdk2ap1, Vps13b, Raet1e, Polr1b, Arl5b, Cacna2d2,
Ip6k1, Cenpi, Atf7, Tbc1d31, Krtap3-3, Ndc1, Cnot10, Adamts5, Ugt2a2, Rtf2, Gpx3, Hydin, Hcfc1, Nudt16l1, Wee2, Shb, Scoc, Ddi2, Or5m3, Vsig2, Ndufa8, VN1R4, Pebp4, Spint4, Fosl1,
Dars1, Vma12, Rfxank, Mrgprx1, Mtfp1, Rpe65, Klkb1, Mepe, Magohb, Lgals4, Gstz1, Mrpl37, Fmo4, Phf11, Impg1, Tenm2, Spata17, OR8K5, Nup37, Or4a15, Frmd6, Sh2d1b1, Aspa, Xrn2, Rag2,
Atoh7, Aars2, Crispld1, Pcsk1n, Sfswap, Fzd8, Pde6a, Pxmp2, Unc93b1, Or5v1, Bco2, Shld3, Or6c2, OR52E6, SPIN2B, Cct6a, Plp1, Lrrtm3, Acp3, OR5T3, Abca8b, Ogt, Zfp652, OR2AJ1, Toe1,
Scml2, Mmp13, Tmem115, Spmap2l, Gpatch2l, Ces1g, Dclre1b, Olfm4, Krtap4-1, Haus3, Usp2, CTAG1B, Upf2, Evi2a, Scap, Med11, Wasf1, Ccdc14, Metap2, Dock2, Sycp3, Ppil3, Sepsecs, Nudt9, Pycr3,
Coq6, Aurkaip1, Arrdc4, Fbn1, Lrrn3, Tlr3, Adam28, Smim35, Or4b1, Prkcq, Nedd1, Agl, SSX4B, Rcsd1, Tctn1, Spry1, Nlrp10, Inhca, Or2d2, Smpdl3a, Kmo, Grb14, Frat1, Bnip3, Ccl19,
Mier3, Mgam, Adamtsl3, Ap4s1, Otog, ZNF213, Pgpep1, Runx1, Nutm1, Or4d10, Adamts3, Ddb1, SPINK9, Nrl, Ophn1, Nsdhl, CCL21, Slc25a14, Vtn, Or56a4, Ticrr, Efl1, Tmco2, Mageb5, Pah,
CES2, Kcnh6, TCL1B, Wrap53, Ndn, Pcdhb4, Kif20b, Gsdma, Cnbd1, Or6k3, Or51l1, Pmpcb, Vps72, Bglap, Clec4n, Plch1, Zmym3, CYP4F8, MAGEC3, Cnot6, Tnip3, Edrf1, Trim61, Mob1b, ZNF561,
Bdh1, Aqp4, Clec10a, ZNF747, Tfap2b, Or5b3, Kcna4, Lnp1, Fam151b, SPATA31F1, Acadvl, Or13d1, Klrb1, Or52b2, Taf7l, Slc4a10, ZNF121, Mrps25, Rwdd3, Kcnk10, Rsbn1, Med23, Or10g9, Pdzd2, Tox4,
Spire2, Or4k5, Ift80, Slc10a2, Frmd4a, Xirp2, Mettl16, Trim23, Ccdc201, Cox16, Ctnnbl1, Fgfr1, Tollip, Cfi, Ros1, Cox8c, Qrfpr, Rgs20, SETSIP, Fam227b, Col8a1, SLFN12L, Capns2, Trp53rkb, Negr1,
Cd74, Cfap161, Mrps34, Cr2, Fbf1, Trim60, Or4e2, NLRP2B, Tmem139, Ca5b, Lgalsl, KIAA0408, Snai2, Cystm1, Ranbp10, Fbxo27, Apobec4, Aldh3a1, Chrna5, Naa25, Slc35h1, Gabre, Baz2b, OR14A2, Hadh,
Or6c70, Phf14, Zfand3, Rpl23a, Cimip6, Abcg1, Lmo4, Rpl15, Adi1, Mix23, Ddx52, Stk25, Alpk3, Ccdc126, Cimap1c, Htr2b, Ankrd29, Gsdmc, Spata13, Mageb6-ps, Bmx, Xrcc4, Dnaaf11, OR7G1, Gal3st3,
Lrrc10, Eif2ak1, Bnipl, Scn4a, Slc6a19, Cpsf7, Ddr2, Ell2, Dppa2, Gpd2, Mageb18, Oprk1, Capn6, U2af1, Dtd1, Kcna10, Entpd4, PPP1R2B, Il18bp, Slc25a44, Rlim, Nt5m, Mier1, Itgb6, Cdk6,
Nosip, Ccdc3, Syt14, Nup107, Arsi, CYP4F2, Cnga2, Rab38, Rbks, Ptcra, SPATA31D4, Fbxo32, Edil3, Nap1l4, Or10a2, Sel1l2, OR4F29, B2m, Tbcel, Cenpf, Arl2bp, Nupr1, OR2AK2, Robo2, Farsa,
Or4k15, Tmx3, Nmbr, OR8G5, Or52n2, L1cam, Bpnt1, Ccdc186, Trim43b, Mmp12, Cxcr5, Glipr1, Fxyd4, Gzmb, Sp8, Wdr20, Ppip5k1, Htr3b, Mlip, Bola3, Insl5, Klhl41, Ly6e, CYP2J2, Fcer2a,
Gbp6, Ptprh, Bpifa1, Cyb5a, Prepl, Rprd1b, Pak4, ZNF713, Prkci, Htr1a, Cxcr1, Or5d16, Sft2d3, Akap14, Rnf19a, Btg4, Sult1b1, Polk, Or6c65, Acsm5, Adamts8, Mtf2, Acap1, Tmem106b, Polr3d,
Dctn4, Tekt3, Tgm7, Spag5, SULT1C3, Riok1, B3galt2, Adgb, Dnajc12, Jrk, Mad2l1, Sycp2, Spata6l, Pdia2, Pik3c2g, Mrnip, Frmd8, Kprp, Cops4, SERHL2, OR2T7, Oprm1, Tbc1d2b, Prss2, Or4e1,
Plcz1, Slamf8, Slc11a2, Cklf, Sin3b, Radx, Mmp14, Retsat, Tbr1, TNFRSF10D, Srsf4, Pibf1, Or52a5, SLCO1B1, Ccr9, H4C15, Hscb, Map1lc3a, Cdhr3, Or4k2, Or2h1, H2bc4, Hand2, Nnt, Bcl11b,
Atp6v1c1, Irgm1, Ube2d3, Serpinb11, Rlig1, Tti1, Gpr171, Cela1, OR52I1, Ropn1, Mrpl4, Dnajb13, Hes2, Carnmt1, HLA-DQB2, OR5T2, Calhm4, Rapgef2, Cldn10, Or2y1, Cnih3, ZNF845, Nucks1, Plpp5, Nxt1,
Alg8, P2ry14, Or13c3, Plet1, Atg4a, Kdm4c, Urad, Procr, Aga, Ccdc57, Kctd18, Mbl2, Lipf, Smco1, Galntl6, Hmgxb4, Eif2s1, Cmc2, Aanat, Rph3al, Srfbp1, Dusp5, Sf3b4, Or1q1, Cdc14a,
OR7A17, Hnmt, Mdn1, Pdcl2, Tigd2, Slc25a5, Unc93a, Rnf180, Trim7, Bex4, Trim26, Stimate, Cd59a, Shld1, Tnr, OR5L1, Dhps, Kcnh8, Dnaja3, Lmo2, Nfe2l3, Vps35l, Lyrm7, Pomt1, H1f3,
Drc7, Coq5, Cnot7, Sh3d19, Fndc7, Cwc15, Dpep2, Mrps10, Ppp3r1, Zkscan4, Tmem185b, Ifna7, Snrnp27, Ddx56, Apex2, Csta1, Sele, Cage1, Prdx5, Spns1, OR7G2, Cops3, Agbl3, Cd300lf, Ergic3,
Dnai4, C1qtnf2, Ube2k, Rcan1, Tmem39b, Cldnd2, Spata7, Ezr, Nmrk2, Dnajc5, Lurap1l, Marchf7, G6pc1, Slc6a20b, ZNG1F, Ms4a12, ZNF665, CLDN34, Eif3f, Dnajc14, Mphosph8, Smim31, Atf7ip, Oscp1, Clec5a,
Or4d2, Arl14, Idi2, TAAR8, Luzp2, Acsm3, Rab11fip2, Gpsm2, Ankrd37, Lrrc41, Zdhhc1, Dctn1, Atp6v1h, Serpinb6a, Ccdc134, Ahcyl2, Mycbp, Dbt, Hoxa10, Or2a14, Klf9, Rnf14, Sft2d1, Plscr1, Ccl8,
Mapre2, Adra1a, Frmpd3, Pros1, Dcph1, Sbk2, Esf1, Gje1, Plpp6, Itgb3bp, Psme2, Hus1, Arid5a, Gcm1, H2az2, LGALS14, Aven, Trmu, Sil1, Brs3, Cbx6, Adap2, Dnaaf6, Islr, Srp54a,
Fbxo47, B4galt7, Pcdha2, Tifa, Mccc2, Lin28b, Klhl38, Hif1a, Glipr1l1, Mrpl50, Ttc39a, Gpr141, Retnlb, Mtm1, Gng11, Trmt10a, Col17a1, Gcg, Manbal, Plppr2, Ccl2, Krt85, Gpr174, Drg2, Psmd1,
Nlrp4e, Zfp207, Rad54b, Pitrm1, Nlrp14, Cetn2, Atg10, Or5d18, Zfp24, Il12rb2, Ush2a, Pdyn, Dis3, Ppp1r14a, Fscn2, Amtn, Pebp1, Aldoc, Apoa5, Erc2, Mms19, DYNLT2, Gjc3, Pcdhb15, Chia1,
Aadat, Pank4, Fam133b, Lipm, Flad1, Brsk1, Akap3, Fbxl12, Dad1, Areg, Sncaip, Gpx6, Fgd3, Gxylt1, Il34, Cald1, Nt5c3, Tmprss13, CEACAM21, Sar1a, St7l, Garin1a, Ppp1r11, Cxcr3, Or6k2,
Zkscan8, KRT6C, Popdc1, Sirt1, OR56B4, Slc25a29, Cspg5, Zdhhc18, Tmem230, Cwf19l2, SLC22A9, Fam161b, Lgi3, Nox3, Ubl4a, Abcb1b, Otogl, Zc3h13, OR2T5, Ddx19a, Slc51b, Ankub1, Taf1d, Crisp1, Il1rl1,
Vsnl1, Nlrp5, Ddo, Nin, Zfp82, Cyp11a1, Eif3b, Vps26c, Adh7, Rbm47, Retn, Slc2a1, ALPP, Fbxo22, Efcab7, Rnf149, Pcdha12, Esr2, Ttf2, LY6S, Zmpste24, Calcrl, Sipa1l3, Blnk, ST20-MTHFS,
Rad54l, Pkhd1l1, Lars1, Mtrf1, Vwa5a, Tas2r146-ps1, Smim40, Ctsc, Ca5a, Lgals8, Hoxd12, Otud7a, Fmo1, Plscr5, Eomes, Or5d3, Pzp2, Cirop, OR5K2, Ttc14, Serpina9, Map3k7, Raver1, Palm3, Ptprq,
Paip2b, Col5a3, Pbxip1, Tmed6, Snap23, Ppp4r3c1, Fam107b, Ndufs8, Or56a3, Clint1, Lrrc19, Ppp1r16a, Casp8, Adam20, Tmprss11a, Necab1, Zscan10, Zik1, Chmp7, Ndufb5, Gja5, Prickle1, Fkbp9, Glra3, Msantd3,
Obp2b, Epgn, Vps39, Efhd2, Plcb1, Dmrt2, Megf10, Xdh, Gbp4, Ltbp4, Poldip2, Pgghg, Mat1a, Pou3f4, H2bc13, Ostc, Cfp, Garin2, KRTAP4-5, Il18, Or8u3, Or10a4, Nphp3, Tamm41, Tcp1,
Mcmdc2, Cdh15, Prok1, Or1d2, Arpc1b, Cd46, Otud6b, Or51f2, Pgk1, Adprm, Trappc5, Nebl, Samd15, Pik3c3, Rab5c, Mmp27, TPD52L3, Usp14, Npy, Cdk19, Smim45, OR5H15, Otud5, Slc24a4, Or6c76,
Ercc5, Plrg1, Cln8, Saxo1, Nfatc2ip, Cntnap2, Or8a1, Hephl1, H2al3, Kif5a, CYP2F1, Ormdl3, Ism2, Arhgef18, Mthfd1l, Rbm48, Cxadr, Ermard, Cenpq, Elmod3, Cfap70, Ferry3, Sumf2, Zfp740, Iws1,
Rbbp5, Wdr13, Ikzf3, Ano3, Elapor2, Tusc3, KHDC1L, Pcdhb5, Efhc2, Pot1a, Terf2ip, Ncr1, Sema3e, Rgs9bp, P2ry12, Chek2, Ugt2a3, Rhog, Micu2, Dnaja1, MOGAT3, Tac4, Timeless, Ms4a7, Glyatl3,
Tspan11, Rnasek, Itgam, DEFB116, St6gal2, Ankrd22, Cxcl5, Or51q1, Rmdn2, S100a9, Tmem168, Trpc6, Vps41, Nr2c2, Inf2, Nup85, Coq2, Pex12, Aldh8a1, Magel2, Ctxn3, Awat1, B3gnt3, Septin14, Cabs1,
Or8d1, Ncor1, Actl9, Zbtb8a, Mtap, Slc38a11, Ankrd13c, Pou3f3, Insig2, Capn10, Tmod1, Dsg1a, Uxt, Thg1l, Or2k2, Ociad2, Slc6a6, Fyb1, Ptprd, Atf6, Med28, Exosc1, Hsd3b1, Pnma8c, Tshb,
Gpr18, Ndufaf5, Or4q3, OR10H2, Tas2r142-ps5, Mrpl52, Fer1l5, Pomgnt1, B4galnt2, Rgs21, Rragb, Eloc, Cdk4, Or9k2, Sec23a, Hexim2, Fer, Rps14, Lap3, Ndufb7, Gne, Cks2, Tspan17, Kifc2, OR2L8,
Lratd2, Or2i1, Tmem217, SLCO1A2, Ano1, Trim52, OR4C16, Fgfr1op2, Ndufab1, Bhmt, Pou2af2, Rplp1, Ifit1bl2, Clec2d, Ptchd3, Rtl3, Vrtn, TAS2R13, Or4c15, Arhgdia, Tet3, Asdurf, Sh3bp5l, Smim9, Gfm2,
ZNF189, LOC112694756, OR5K4, Son, Pard3, C1qtnf1, Ttll1, Ccdc184, Prpf3, OR10AG1, Abca6, Eci2, Slc26a7, Cops8, Rhag, Ifit3, Sult2a1, Rnf43, L3mbtl4, Slc26a6, Tmem213, Cetn3, Mybphl, Rbms2, Ada,
Gnrhr, Fbxo43, Pth2r, Cops2, Fpr2, Chmp2a, Ctrb1, Mat2a, Glmn, Npsr1, Tmem217b, Usp7, Hsd3b7, Capza3, Emp3, Tmem200c, Acp6, Slc35b1, Nrn1l, Pigl, Igip, Pnma8a, Hif1an, Mib1, RNF113A,
Bpifb1, L3mbtl1, Pax5, Ntrk3, Taar5, Pnkd, Pcdh12, Tktl2, Tasor, Zdhhc15, Kif26a, Cdk17, Col27a1, TAS2R14, Gja10, LOC107987479, Rdh16, Tbc1d14, Acrv1, Daglb, Cd1d1, Ctse, Csf2rb, Etv2, Ephx4,
Oc90, Tnfsf14, Or56b1, Phtf1, Edar, Psma6, Lin9, TP53TG5, Prrx1, Prl, Leap2, Ubiad1, Myrfl, Apoc4, Agmo, Ulk3, Hnf1a, Sec16b, Zfand4, Rabif, Adgrg4, Or6b3, KRTAP4-12, Mettl22, Ube2q2,
Or5al1, Tgm4, Wdcp, Pcdhgb1, Pla2g4c, Exoc1l, Hdac4, Prickle3, Arap2, Sdhb, Krtap3-1, Apol7a, Tor1a, Map3k5, Zbtb32, Soat1, Psd4, Hapln1, Pmel, Snapc1, Arhgef26, Atp2b4, Pam16, Lrtm3, Mybpc1,
Or8k3, Fblim1, Clec4d, Rtp1, Nat8, Acads, Slc39a8, Pcm1, Fam162b, Cyp19a1, Zfp385b, CLEC4C, Pnma5, Or52r1, Adcy8, Mrpl17, Or10g6, Sh2d6, Ankrd1, OR4C46, Prmt9, Gga2, Ano5, Dennd4a, Madd,
HBA2, SERPINA3, Zfhx4, OR5P2, Vta1, Rasgrp3, Actrt1, Pcgf1, Eif4a3, Heatr9, Dbx2, Islr2, Rps15a, Apbb1ip, Plpbp, Exosc4, Trim68, Tgfb1, Pced1b, Lamtor4, Map3k19, Poln, Ubap1, Rmnd1, Zw10,
Rims4, Rab43, Or10a3, Tmem117, Ttc27, Ubqlnl, UBE2L5, Ccdc160, Itgad, RBMY1D, Ccdc32, Trim5, Aadacl4, Pdzd11, Crisp3, Cdc40, Apcdd1, ZNF724, Myct1, Cfh, Ntn4, Mrpl45, ZNF35, Ushbp1, Cnst,
Rgs1, Pycr2, METTL2B, Tc2n, Slc33a2, Elavl2, Faim, Taf8, Pigg, DEFB105B, Fdft1, Pde8b, A4gnt, Hesx1, Cct2, Or6x1, Apod, Efemp2, Fbxo17, Tmprss11e, Cldn19, Or5m9, Trim29, Psma7, Rnf11,
Cers1, Or1j1, Ccdc177, Ice2, Fancc, Klf18, Dusp28, Spsb2, KHDC3L, Or4a47, Dnaaf3, Iho1, Cby2, Eps8, Oas1b, Triml2, Tbc1d12, Dand5, Rab24, Sirpb1a, Borcs7, Uba2, Carhsp1, Fbxo40, Rps6kc1,
Lrig1, Potefam1, Capn3, D130043K22Rik, Slc13a3, Pigb, Tceanc, Ipmk, Gpam, Tmem242, Cfap52, Ptpru, Lactbl1, Or11h6, Plk4, Or9g4, Styx, Psmc6, Mrpl58, Kdelr2, Taf1a, Nup160, Cnga1, S100b, Slc25a2,
OR9H1, Helq, Wasf2, Abcb7, Gng2, Pgm1, Rpap2, A3galt2, Prcc, Antxrl, Wdr25, Trpc5os, Mbnl2, Psd3, Pcdhga12, Galnt18, Cptp, Plac8, Lyve1, Pemt, Medag, Or5m11, Uchl3, Or51f1, OR4A16,
SERPINB3, Or4d6, Ncan, Tbcd, Atp23, Tex28, Mre11a, Mad2l1bp, Cd209b, Incenp, Dnajc11, Tas2r139, Calhm5, Rpl36al, Zscan26, Tusc2, Mpg, Or4f17, Aqp7, Parp1, Pgam5, Acbd7, Zfp512, ZNF469, Gmnc,
Or4l1, Mycbp2, Ppy, Gbp2, Cycs, Tes, Rit2, Ccdc91, Or5k3, Or52n4, Wdfy4, Zkscan1, Or2c1, Or5an1, Runx2, Dgkb, Tmx4, Nectin3, Oplah, Furin, Mrpl9, Zcchc7, Tek, DYNLT1, Ctsk,
Washc3, SPDYE21, Mertk, Borcs8, Abcb11, LRRC37A2, Trp53, Cltb, Padi4, Mphosph6, Rab13, Ppfibp1, Grk6, TRIM6-TRIM34, Pkd2l2, OR5M1, Rps27l, DCAF4L2, Slc1a3, Brms1l, ZNF780A, Dcaf11, Det1, Tbc1d32, Jpt2,
Pars2, Fgd6, OR14C36, Ptpmt1, Kcnk13, Cfap157, Gpr33, Apeh, Exph5, OR11A1, Fabp1, Qars1, Slc16a11, Odam, Cfap276, Pkhd1, Zfp422, Il27, Vasn, Pde5a, Mgat4c, Dock3, Zfp639, Il1f10, OR5P3,
Snx19, Bcl2a1a, Dtwd1, DEFB132, Sema3a, Lgi1, Nrsn1, Parpbp, CYP4F12, Srpx2, Dnajb2, Rbm12b1, Capza2, Hdhd3, Map3k14, Bltp2, TVP23C-CDRT4, Ear3, Alox8, Tspyl4, Hnrnpa1, Rab37, Mfap1a, Ppp3r2, Aadac,
Krt5, Ppp1r12a, Pls3, Trdn, Ttc33, Ace2, Tfb2m, Adgrb1, ZNF233, Nap1l2, Rab40b, Saxo2, OR5AC2, Pcdhga8, OR2A1, Or4f6, ZNF274, Lsm10, Morf4l2, Klhdc2, CCL23, Whamm, Chchd1, Crls1, Pcdha3,
Cd3e, Clec14a, Omd, Anapc4, Ugt2a1, Mutyh, Hat1, Or8i2, Dnd1, Fancl, Defa6, Dynlt3, Mtfmt, Fam162a, Chga, Tdo2, Sgcb, Ntng2, Akr1e1, Cd200r1, Ldlr, Zzz3, Gpc5, Atp2a3, Tbc1d9,
Or9i1, RSPH3, DNAH7, Vstm2a, Coxfa4, Cenpl, Or51e1, OR5W2, Cask, FAM90A19, Klk1, Trmt9b, Pcnx4, Eef1g, Spmip2, Bphl, Angptl7, Vezt, Prrg2, Atg4b, Capza1, Nars1, Trappc13, Mmp25, Fgl2,
Dnajc30, Syne2, Ripor1, Cfap251, Pear1, Magea10, Il17d, Gtf2f2, Wdr11, Tenm3, Rora, Cd164, Mrpl41, Oxa1l, Acod1, Shld2, Hnrnpc, Or8b12, Spam1, Sco1, KRTAP13-3, TAS2R10, Akr1b10, Ctsg, Pdrg1,
Ppm1a, Kcne1, Dhx32, Serpini2, Angptl3, Rccd1, Irag2, Mrgbp, Or6s1, Gphn, Adar, Galp, Arg2, Spry2, Frmpd4, Rpl37a, Ntmt2, Ugcg, TAS2R7, Suz12, Dnajc5g, Eif2b2, Serpinb8, Slc22a13, Klhl20,
Acot1, Babam2, Thoc2, Armc1, Postn, Btaf1, Chordc1, Fabp6, OR2AP1, Tmem35b, Nsun5, Ptx3, Srd5a3, Fgf23, Drosha, Mpdu1, Agtr1a, Fbxw20, KRTAP4-3, Smc4, Fmn1, Fmod, Itpa, Gpr12, Srpk2,
Epsti1, Creb3l4, Echdc3, Ccdc54, Guca2b, Ccdc190, Acsl6, Ugt3a2, Bcas1, Igf1, ZNF34, Epha3, Rpf2, Gpr107, Tspan32, Cab39, Psph, Tspan1, ZNF429, Cdkal1, B3gnt5, Tpp2, Kctd16, Gimap7, Scpppq1,
Or51b4, Sgcz, Slc17a8, Avl9, Unc13c, Rps6, Rnase6, B3gat3, Fgf7, Ppid, PPP1R2C, Eid2b, Notch2, Dpy30, Cytip, Dhx36, B3galt1, DCAF8L1, OR7E24, Dmap1, Zfp750, Necap1, Nlrp9b, Gapdh, Setbp1,
Rmp64, Psmb10, Rcbtb2, Ms4a8a, Kctd4, Ntn1, Eif1ax, Laptm4a, Ecm2, Slc9c1, Tcaf1, Itm2a, Aicda, Gmip, Morn5, Kdm4d, Tm4sf4, Dop1a, Pcdhga2, Unc119, Spata19, Scml4, Cdk15, Or13a1, Ing3,
OR4X2, Kat7, Fndc9, Zfp551, Tafa2, Gorab, Aldh1a1, Lpar6, Selenbp1, Cwc25, Asb14, Lpo, Cd80, Gstk1, Spink14, Upf3b, Or5i1, MS4A6A, Cd209a, Oosp2, Guk1, Mylk4, Pianp, Cdh17, Havcr1,
Ang, Nmt1, Brd3, PRAMEF7, Mroh9, Mgarp, Pcdhb2, Impdh1, Sars2, Rab2b, Pcdha4, Slc29a4, Slc22a12, Slpi, Serpinb9, Mmgt1, Ckb, Pmp2, Crem, Hbq1a, Nlrp2, Scaf1, Glcci1, Zfp474, Syp,
Zfp212, Ddi1, Gzmk, Acbd6, Traf3ip2, Pdss2, Crip3, Phactr1, Abhd2, Cyp2r1, Fjx1, Prr16, Stk33, Ifne, Mfn1, Trim44, Tcf7l2, Nid1, Msantd5, Slc2a2, Cenpa, Cdca7l, Kcnj13, Lce1m, Odf1,
Tmprss5, Il9, Ube2g1, Vdac2, Smim14, Mef2d, Pate3, Tbrg1, Cstf2, Cds2, Cd84, Ppef2, Zbtb33, Alox5ap, Aplf, Gnpda2, Ccl27a, Phyhd1, Mpp7, Cyfip1, Crisp2, Gemin6, KIF4A, Il11ra1, Cd163,
Nyx, Commd10, Lypd3, Xiap, Ifi211, Cpvl, Igsf11, Akap13, Limd1, Gnat3, Cwc22, Maob, Mtmr6, Golga3, Stk4, Gpr22, Slc25a23, Prorp, Atg12, Becn2, Tas2r138, Spats2l, Rab20, OR7D4, Cyp20a1,
Or8j3, Nsa2, FAM9B, Cbfa2t2, Commd7, ATP5MGL, Cd24a, Dcaf7, Mrgprd, Lrp11, Tspan33, Adgrd1, Phex, Ido1, Spata4, Kptn, Zcchc2, Acad10, Sphkap, Glipr1l2, Pick1, Il2, Mfsd1, Hao1, Abo,
Or4d1, ZNF582, Pgcka1, Or6c1, Serpind1, Mosmo, Wscd2, Acot9, Sertm2, Tchh, Papola, Ptch2, Or4c11, Vwa1, Tti2, Olr1, Mogat2, Wdr36, Tns4, Gphb5, Hagh, Slc45a1, Galnt5, Zfp260, C1galt1,
OR8H3, Atad1, Irag1, Mapk1ip1l, Lpar4, Or10z1, Tmem19, Rimbp2, N4bp2l1, ISOC2, Arl6ip5
